Organism: Homo sapiens
Source: Alliance of Genome Resources disease annotations
Evidence codes: IAGP association of genotype and phenotype; IDA direct assay; IEA electronic annotation; IEP expression pattern; IGI genetic interaction; IMP mutant phenotype

Associated genes (87):
- ABCE1 (ATP binding cassette subfamily E member 1): marker, IEP PMID:23556449
- ABCG2 (ATP binding cassette subfamily G member 2 (JR blood group)): marker, IEP PMID:11948115
- ACOD1 (aconitate decarboxylase 1): marker, IEP PMID:37793345
- ADAM28 (ADAM metallopeptidase domain 28): marker, IEP PMID:29882245
- AFDN (afadin, adherens junction formation factor): marker, IEP PMID:16819513
- AMACR (alpha-methylacyl-CoA racemase): marker, IEP PMID:15941950
- APEX1 (apurinic/apyrimidinic endodeoxyribonuclease 1): marker, IEP PMID:11748448
- ATM (ATM serine/threonine kinase): marker, IEP PMID:10748873
- ATP7B (ATPase copper transporting beta): marker, IEP PMID:11802810
- BCL2L1 (BCL2 like 1): marker, IEP PMID:16886624
- BCL2L10 (BCL2 like 10): marker, IEP PMID:22207111
- BIN1 (bridging integrator 1): implicated, IAGP PMID:10652430
- BRCA1 (BRCA1 DNA repair associated): marker, IEP PMID:18400253
- BRIP1 (BRCA1 interacting DNA helicase 1): marker, IEP PMID:18345034
- CA9 (carbonic anhydrase 9): marker, IEP PMID:17245699
- CADM1 (cell adhesion molecule 1): implicated, IAGP PMID:17260099
- CASP3 (caspase 3): marker, IEP PMID:12107344
- CAV1 (caveolin 1): implicated, IAGP PMID:11289096 | marker, IEP PMID:17915016
- CBX7 (chromobox 7): marker, IEP PMID:21779448
- CD46 (CD46 molecule): marker, IEP PMID:7532466; IEP PMID:15378282
- CD59 (CD59 molecule (CD59 blood group)): marker, IEP PMID:12898600
- CD82 (CD82 molecule): marker, IEP PMID:15958618
- CD9 (CD9 molecule): marker, IEP PMID:16132579
- CDC25A (cell division cycle 25A): marker, IEP PMID:19555767
- CDC25B (cell division cycle 25B): marker, IEP PMID:15550849
- CDH13 (cadherin 13): implicated, IDA PMID:11389090
- CDK4 (cyclin dependent kinase 4): implicated, IAGP PMID:9916925
- CRP (C-reactive protein): marker, IEP PMID:14648971
- CTCF (CCCTC-binding factor): marker, IEP PMID:15354217
- CXCL12 (C-X-C motif chemokine ligand 12): implicated, IAGP PMID:15978329
- CYP24A1 (cytochrome P450 family 24 subfamily A member 1): marker, IEP PMID:16180015
- DCN (decorin): implicated, IMP PMID:18688028
- DDR1 (discoidin domain receptor tyrosine kinase 1): implicated, IGI PMID:21499918
- EGFR (epidermal growth factor receptor): implicated, IAGP PMID:18413808 | marker, IEP PMID:18522728
- ENO2 (enolase 2): marker, IEP PMID:16608642
- EP300 (EP300 lysine acetyltransferase): marker, IEP PMID:12725419
- ESR1 (estrogen receptor 1): marker, IEP PMID:18234277 | implicated, IDA PMID:15355923
- FAS (Fas cell surface death receptor): marker, IEP PMID:15792116
- FBXO11 (F-box protein 11): implicated, IMP PMID:25203322
- FGF2 (fibroblast growth factor 2): marker, IEP PMID:8532703
- FZD1 (frizzled class receptor 1): marker, IEP PMID:15492823
- FZD2 (frizzled class receptor 2): marker, IEP PMID:15492823
- HDAC1 (histone deacetylase 1): marker, IEP PMID:16172792
- HLA-DRB1 (major histocompatibility complex, class II, DR beta 1): implicated, IAGP PMID:15382064
- IGF2R (insulin like growth factor 2 receptor): marker, IEP PMID:29940770
- KDM6B (lysine demethylase 6B): marker, IEP PMID:23152497
- KDR (kinase insert domain receptor): marker, IEP PMID:12378509
- KLK6 (kallikrein related peptidase 6): marker, IEP PMID:18992199
- KMT2D (lysine methyltransferase 2D): marker, IEP PMID:20433758
- LZTS1 (leucine zipper tumor suppressor 1): marker, IEP PMID:18686028 | implicated, IDA PMID:18686028
- MDC1 (mediator of DNA damage checkpoint 1): marker, IEP PMID:17546051
- MMP14 (matrix metallopeptidase 14): marker, IEP PMID:9158005
- MRE11 (MRE11 double strand break repair nuclease): implicated, IAGP PMID:19383352 | marker, IEP PMID:14511253
- MSH2 (mutS homolog 2): marker, IEP PMID:17394628; IEP PMID:16996262; IEP PMID:10769643
- MSH6 (mutS homolog 6): marker, IEP PMID:16996262; IEP PMID:17394628
- MTUS1 (microtubule associated scaffold protein 1): marker, IEP PMID:19794912
- NCOA1 (nuclear receptor coactivator 1): marker, IEP PMID:17902051
- NCOA3 (nuclear receptor coactivator 3): marker, IEP PMID:12725419
- NME1 (NME/NM23 nucleoside diphosphate kinase 1): marker, IEP PMID:9036878
- NQO2 (N-ribosyldihydronicotinamide:quinone dehydrogenase 2): implicated, IAGP PMID:21351093
- PARL (presenilin associated rhomboid like): marker, IEP PMID:24185965
- PDGFRA (platelet derived growth factor receptor alpha): marker, IEP PMID:16741576
- PDGFRB (platelet derived growth factor receptor beta): marker, IEP PMID:16741576
- PLCG1 (phospholipase C gamma 1): marker, IEP PMID:1683701
- PLK1 (polo like kinase 1): marker, IEP PMID:15785925
- PLK3 (polo like kinase 3): marker, IEP PMID:15785925
- POLE (DNA polymerase epsilon, catalytic subunit): implicated via orthology, IEA based on POL2 (Sce)
- PRSS8 (serine protease 8): marker, IEP PMID:11774283
- PSMB9 (proteasome 20S subunit beta 9): marker via orthology, IEA based on Psmb9 (Rno)
- RHOA (ras homolog family member A): implicated, IMP PMID:17007568
- RRM2 (ribonucleotide reductase regulatory subunit M2): marker, IEP PMID:21556566
- SMAD2 (SMAD family member 2): marker, IEP PMID:11809701
- SNW1 (SNW domain containing 1): marker, IEP PMID:24150787
- SOX4 (SRY-box transcription factor 4): marker, IEP PMID:29882245
- SRD5A1 (steroid 5 alpha-reductase 1): marker, IEP PMID:15212687
- SRD5A2 (steroid 5 alpha-reductase 2): marker, IEP PMID:15212687
- STAT1 (signal transducer and activator of transcription 1): implicated, IDA PMID:12374673
- STK11 (serine/threonine kinase 11): marker, IEP PMID:16785781
- TERC (telomerase RNA component): marker, IEP PMID:12237877; IEP PMID:16841302
- TFRC (transferrin receptor): implicated, IMP PMID:11497259
- THOC5 (THO complex subunit 5): implicated, IAGP PMID:16959974
- THRB (thyroid hormone receptor beta): implicated, IAGP PMID:2573734
- TIMP3 (TIMP metallopeptidase inhibitor 3): marker, IEP PMID:17032447 | implicated, IDA PMID:18205041
- TWIST1 (twist family bHLH transcription factor 1): implicated, IDA PMID:27524420
- VEGFC (vascular endothelial growth factor C): implicated, IMP PMID:19382240
- WNT2 (Wnt family member 2): implicated, IAGP PMID:7903963
- ZFHX3 (zinc finger homeobox 3): marker, IEP PMID:15671546

Shown not to apply (1):
- KDR : not marker, IEP PMID:15753992

Further genes annotated to more specific terms (117):
AKR1C3, CDKN1A, BRCA2, FASLG, INHA, PHB1, ANXA2, BRMS1, TNF, XIAP, TMBIM6, KIT, PGR, DLG1, TP53, NOTCH4, ANXA1, ABCB1, CDH1, IL13, FOSL1, MUC1, MET, H19, TYMP,
AKT1, AREG, CCL5, PTEN, TOP2A, FHIT, SOCS3, SRC, CCND2, BIRC5, ARPC2, CCN6, CAT, MXI1, TNFRSF10A, HOXB7, ST14, MLH1, VEGFA, CCNE1, PAK2, CSNK1E, MMP2, FLT1, HIF1A,
KSR1, EZH2, RUNX3, TFF1, KISS1, CASP6, CD44, NEFL, WIF1, MAP2K4, BCL2, CCND1, CCND3, PRKCI, PRKCA, RB1, EBAG9, MMP9, BCAR1, ANG, HSD17B1, NTRK3, ERBB3, JUP, CLU,
FGD1, MIER3, TIMP4, XRCC1, ADGRB1, CTNNB1, SLCO1B3, RAD50, FOXC1, MMP13, ERBB4, CD40LG, PTGS2, AGER, TERT, CDKN2A, PTGES, CTNNA1, CRKL, CYP1B1, AR, FGFR2, HOXB13, IL18, SOCS2,
RELA, BNIP3, PCNA, STAT5A, SOCS1, KLK10, AURKA, PTK2, UBR5, NCOA4, PLK4, ERBB2, TIMP2, TP73, RICTOR, CD40, BSG

Disease: breast carcinoma
A breast cancer that has material basis in abnormally proliferating cells derives from epithelial cells.
Identifier: DOID:3459
Synonyms: breast carcinomas; carcinoma of breast; human mammary carcinoma; human mammary carcinomas; mammary carcinoma
Parent terms: is a breast cancer; is a carcinoma
Child terms with annotated genes: breast lobular carcinoma (9); breast ductal carcinoma (61); breast adenocarcinoma (10); breast metaplastic carcinoma (1); Ehrlich tumor carcinoma (2); female breast carcinoma (1); sporadic breast cancer (4); breast carcinoma in situ (48)
